# Gigantism

Organism: Homo sapiens
Source: Enrichr library Rare Diseases AutoRIF Gene Lists
Set type: genes associated with a disease
Resource: https://amp.pharm.mssm.edu/geneshot/

Genes (200):
ACAN AEN AGGF1 AHR AIP AMH ANKRD26 APLN ARC ASL BAD BCR BDNF BMP6 BOLL CAPS CASP8 CAST CBLIF CCL2 CD163 CD34 CDK1 CDK2 CDK2AP2
CDK4 CDK6 CDKN1B CDKN1C CDKN2C CHAT CIDEA CTNNB1 CUL1 CYC1 CYP17A1 CYP19A1 CYP1B1 DICER1 DMD DPH1 DPP4 DPT DYRK1A E2F1 E2F4 ELOVL3 ERAS F2 FABP4
FBXO3 FGF1 FGF10 FGF2 FH FMR1 FURIN GAL GARS1 GDA GHR GHRH GNAS GPC1 GPC3 GPC4 GPC5 GPC6 GPI GPR101 GREM1 GZMA HEBP1 HHEX HIF1A
HMGA1 HMGA2 HP HPRT1 HRG HSPB1 HSPD1 IDE IGF1 IGF2 IGF2R IGFBP3 IGSF1 IRAK1 IRAK2 ITGB3 JAK2 JUNB KCNQ1 KIF11 KY LAT M6PR MAL MALL
MARCO MBP MC4R MECP2 MEN1 MIA MIP MMP9 MOG MSC MTOR MYOD1 NAGA NF1 NFE2L2 NGF NMS NODAL NPAS3 NRK NSD1 NSD2 NSD3 NSF OFD1
OGT OLAH PALM PAX2 PCNA PDE2A PDE4A PELO PIK3CA PIP PKD2 PLXDC2 POLK POMC POR PRKAR1A PRKN PRL PTEN PTH PTN PTS PYGM RAN RBL2
SACS SCD SCT SHH SIN3A SIRT1 SKP1 SLPI SMAD1 SMPD1 SMS SOCS1 SOCS2 SOCS3 SOX2 SPX SRC SRI SRL SST SSTR4 STAT3 STH STK38 TBX1
TCF20 TEK TENM2 TERT TES TG TGFB3 TIFAB TIMP3 TLE5 TNF TNFSF10 TOMM20 TPR TPTE TRAF6 TRH TRIO TTPA UBC UCP1 USP8 VEGFA WT1 ZIC1
